Leukemia_Raponi08_45genes
Homo sapiens, GeneSigDB

Table S2 45 probesets predictive of response to tipifarnib in newly diagnosed AML

Tissue: Leukemia
Study organism: Human
Platform: affy_U133A
Source paper: PMID 18160667, TableS21

Genes (38):
AC096579.7, AIF1, ANGPT1, ARHGAP22, C3AR1, CCR7, CD3D, CTSE, CXCR4, DHPS, GPR171, GZMA, GZMH, HCK, HLA-DRA, HSPA6, ICOS, IGHA1, IGLC2, IGLL3P, IGLL5, ISG20, LTB, MAP7, MEIS1,
PDE4DIP, PPM1F, PRDX2, PTPN6, PYGL, RASGRP1, RGS1, RTN1, STAB1, TBXAS1, TNFRSF17, TNFSF13, TRAT1
